phosphotransferase activity, for other substituted phosphate groups
Candidozyma auris, Gene Ontology annotations

Catalysis of the transfer of a substituted phosphate group, other than diphosphate or nucleotidyl residues, from one compound (donor) to a another (acceptor).

Identifier: GO:0016780
Parent terms: is a transferase activity, transferring phosphorus-containing groups
Child terms with annotated genes: holo-[acyl-carrier-protein] synthase activity (3); phospho-N-acetylmuramoyl-pentapeptide-transferase activity (1); CDP-alcohol phosphatidyltransferase activity (1); phosphatidyltransferase activity (1)
Aspect: molecular function
Evidence codes: IEA electronic annotation

Genes annotated directly: enables, IEA (9):
- B9J08_001036
- B9J08_001267
- B9J08_004221
- B9J08_005224
- B9J08_005295
- CJI97_001056
- CJI97_001339
- CJI97_005306
- CJI97_005379

Further genes annotated to more specific terms (5):
- B9J08_001039
- CJI97_001964
- CJI97_002151
- CJI97_004286
- CJI97_005608
